microRNA set: CEP152
Species: Homo sapiens
Database: miEAA, NPInter mature

microRNAs (5):
- hsa-miR-1229-3p
- hsa-miR-30b-3p
- hsa-miR-454-3p
- hsa-miR-615-3p
- hsa-miR-877-3p
